# tripeptide aminopeptidase activity

Organism: Xenopus laevis
Source: Gene Ontology annotations
Aspect: molecular function
Evidence codes: IEA electronic annotation

Catalysis of the hydrolysis of a single N-terminal amino acid residue from a tripeptide.

Genes annotated directly (1):
- lta4h.L (leukotriene A4 hydrolase L homeolog): enables, IEA

Identifier: GO:0045148
Synonyms: aminotripeptidase activity; peptidase T
Parent terms: is a aminopeptidase activity; is a tripeptidase activity
